lysosome (GO:0005764)
Caenorhabditis elegans, WormEnrichr library GO Cellular Component 2018

Set type: genes annotated to a Gene Ontology cellular component

Genes (82):
- cpr-8 (Peptidase C1A papain C-terminal domain-containing protein)
- hop-1 (Presenilin hop-1)
- unc-108 (Ras-related protein Rab-2)
- ncr-1 (NPC intracellular cholesterol transporter 1 homolog 1)
- F11E6.6 (uncharacterized protein)
- imp-2 (Intramembrane protease 2)
- Y51A2D.8 (Cysteine proteinase)
- cup-5 (Polycystin cation channel PKD1/PKD2 domain-containing protein)
- rab-7 (Ras-related protein Rab-7a)
- Y113G7B.15 (Pept_C1 domain-containing protein)
- hrg-1 (Heme transporter hrg-1)
- Y65B4A.2 (Peptidase C1A papain C-terminal domain-containing protein)
- F26E4.3 (putative peptidase C1-like protein F26E4.3)
- cima-1 (Major facilitator superfamily (MFS) profile domain-containing protein)
- C33G3.4 (putative beta-mannosidase)
- cln-3.1 (Battenin)
- C32B5.7 (Peptidase C1A papain C-terminal domain-containing protein)
- cpz-2 (cathepsin X)
- lipl-1 (Lipase lipl-1)
- ragc-1 (Ras-related GTP-binding protein C)
- ppt-1 (Palmitoyl-protein thioesterase 1)
- Y71H2AR.2 (Peptidase C1A papain C-terminal domain-containing protein)
- ctns-1 (Cystinosin homolog)
- laat-1 (Lysosomal amino acid transporter 1)
- ilys-3 (Invertebrate-type lysozyme 3)
- chup-1 (Cholesterol uptake protein 1)
- cpr-6 (Cathepsin B-like cysteine proteinase 6)
- asp-4 (Aspartic protease 4)
- asm-3 (Putative sphingomyelin phosphodiesterase asm-3;Sphingomyelin phosphodiesterase)
- asm-1 (Sphingomyelin phosphodiesterase 1)
- Y71H2AM.25 (Peptidase C1A papain C-terminal domain-containing protein)
- tag-329 (Cysteine proteinase)
- haf-4 (ABC-type antigen peptide transporter)
- tag-196 (Cathepsin F)
- Y105E8B.9 (Beta-glucuronidase)
- imp-3 (IntraMembrane Protease (IMPAS) family)
- asp-3 (Aspartic protease 3)
- cln-3.2 (Battenin)
- cln-3.3 (Battenin)
- vps-39 (CNH domain-containing protein;Vacuolar protein sorting-associated protein 39 homolog)
- cpz-1 (Cathepsin Z-1)
- R07E3.1 (Papain family cysteine protease;Pept_C1 domain-containing protein)
- C33A11.2 (Aa_trans domain-containing protein)
- nuc-1 (Deoxyribonuclease-2)
- T01H3.2 (Peroxin/Ferlin domain-containing protein)
- aagr-3 (Glucosidase II subunit alpha)
- cpr-4 (Cathepsin B-like cysteine proteinase 4)
- W03G11.3 (Putative alpha-L-fucosidase)
- depd-5 (DEP domain-containing protein)
- vps-16 (Vacuolar protein sorting-associated protein 16 homolog)
- haf-9 (ABC-type antigen peptide transporter)
- cdr-1 (CaDmium Responsive)
- F32H5.1 (Peptidase C1A papain C-terminal domain-containing protein)
- W07B8.4 (Peptidase C1A papain C-terminal domain-containing protein)
- aagr-2 (P-type domain-containing protein)
- cdr-4 (CaDmium Responsive)
- Y40H7A.10 (Cathepsin L-like proteinase)
- imp-1 (IntraMembrane Protease (IMPAS) family)
- lmp-1 (LAMP family protein lmp-1)
- lipl-3 (Lipase lipl-3)
- catp-6 (Cation-transporting ATPase 13A3;Cation-transporting P-type ATPase N-terminal domain-containing protein;putative cation-transporting ATPase catp-6)
- cpr-5 (Cathepsin B-like cysteine proteinase 5)
- W03A5.2 (uncharacterized protein)
- aagr-1 (P-type domain-containing protein)
- K02E7.10 (Peptidase C1A papain C-terminal domain-containing protein)
- R04B3.2 (Glycosylasparaginase beta chain)
- clh-6 (Chloride channel protein)
- exl-1 (Chloride intracellular channel exl-1)
- C32B5.13 (Peptidase C1A papain C-terminal domain-containing protein)
- Y51A2D.1 (Pept_C1 domain-containing protein)
- R09F10.1 (Papain family cysteine protease)
- cpr-2 (Peptidase C1A papain C-terminal domain-containing protein)
- cpr-3 (Cathepsin B-like cysteine proteinase 3)
- cpr-1 (Gut-specific cysteine proteinase)
- F15D4.4 (Peptidase C1A papain C-terminal domain-containing protein)
- asm-2 (Sphingomyelin phosphodiesterase 2)
- arl-8 (ADP-ribosylation factor-like protein 8B)
- sel-12 (Presenilin sel-12)
- cpl-1 (Cathepsin L-like)
- exc-4 (Chloride intracellular channel exc-4)
- cpr-9 (Peptidase C1A papain C-terminal domain-containing protein)
- raga-1 (GTP-binding protein)
